abnormal superior colliculus morphology
Mus musculus (genes given as human orthologs), Harmonizome dataset MPO Gene-Phenotype Associations

any structural anomaly of the paired superior eminence of the mesencephalic tectum that is involved in auditory processing (Mammalian Phenotype Ontology, MP_0000904)

Link: http://www.informatics.jax.org/searches/Phat.cgi?id=MP:0000904
Set type: phenotype
Association: gene-phenotype associations from phenotyping studies of knockout mice
Measurement: association by various assays depending on phenotype

Genes (15):
POU4F2, TAL2, VAC14, STRBP, CD247, OTX1, DYRK1A, LMX1B, EN1, GLI3, NGFR, SUZ12, TENM2, CHRNB2, AP3B1
